Set: short snout
Species: Mus musculus (genes given as human orthologs)
Database: Harmonizome dataset MPO Gene-Phenotype Associations
Link: http://www.informatics.jax.org/searches/Phat.cgi?id=MP:0000445
Set type: phenotype
Association: gene-phenotype associations from phenotyping studies of knockout mice
Measurement: association by various assays depending on phenotype

Genes (98):
- ACAN (aggrecan)
- ADAMTS2 (ADAM metallopeptidase with thrombospondin type 1 motif 2)
- ADAMTS6 (ADAM metallopeptidase with thrombospondin type 1 motif 6)
- ALKBH1 (alkB homolog 1, histone H2A dioxygenase)
- ALX4 (ALX homeobox 4)
- APAF1 (apoptotic peptidase activating factor 1)
- ARSB (arylsulfatase B)
- ASPH (aspartate beta-hydroxylase)
- BAZ1B (bromodomain adjacent to zinc finger domain 1B)
- BCL2 (BCL2 apoptosis regulator)
- BMP5 (bone morphogenetic protein 5)
- CDK2AP1 (cyclin dependent kinase 2 associated protein 1)
- CHUK (component of inhibitor of nuclear factor kappa B kinase complex)
- COL11A1 (collagen type XI alpha 1 chain)
- COL11A2 (collagen type XI alpha 2 chain)
- COL2A1 (collagen type II alpha 1 chain)
- CREBBP (CREB binding lysine acetyltransferase)
- DDR2 (discoidin domain receptor tyrosine kinase 2)
- DLG1 (discs large MAGUK scaffold protein 1)
- DLX5 (distal-less homeobox 5)
- DNAH5 (dynein axonemal heavy chain 5)
- DNAI1 (dynein axonemal intermediate chain 1)
- DNMT3B (DNA methyltransferase 3 beta)
- E2F4 (E2F transcription factor 4)
- FBLN5 (fibulin 5)
- FBXO11 (F-box protein 11)
- FGF6 (fibroblast growth factor 6)
- FGFR1 (fibroblast growth factor receptor 1)
- FGFR2 (fibroblast growth factor receptor 2)
- FGFR3 (fibroblast growth factor receptor 3)
- FOS (Fos proto-oncogene, AP-1 transcription factor subunit)
- FOXC1 (forkhead box C1)
- FREM1 (FRAS1 related extracellular matrix 1)
- FREM2 (FRAS1 related extracellular matrix 2)
- GTF2I (general transcription factor IIi)
- GTF2IRD1 (GTF2I repeat domain containing 1)
- GUSB (glucuronidase beta)
- HAPLN1 (hyaluronan and proteoglycan link protein 1)
- HESX1 (HESX homeobox 1)
- HIC1 (HIC ZBTB transcriptional repressor 1)
- HSPG2 (heparan sulfate proteoglycan 2)
- HYAL2 (hyaluronidase 2)
- IFT172 (intraflagellar transport 172)
- IGF2BP1 (insulin like growth factor 2 mRNA binding protein 1)
- IHH (Indian hedgehog signaling molecule)
- INPPL1 (inositol polyphosphate phosphatase like 1)
- IRF6 (interferon regulatory factor 6)
- ITGB1BP1 (integrin subunit beta 1 binding protein 1)
- KDF1 (keratinocyte differentiation factor 1)
- KDM4B (lysine demethylase 4B)
- KMT2A (lysine methyltransferase 2A)
- LMNA (lamin A/C)
- LPAR1 (lysophosphatidic acid receptor 1)
- LRIG3 (leucine rich repeats and immunoglobulin like domains 3)
- LRP2 (LDL receptor related protein 2)
- LTBP1 (latent transforming growth factor beta binding protein 1)
- LTBP3 (latent transforming growth factor beta binding protein 3)
- MDGA2 (MAM domain containing glycosylphosphatidylinositol anchor 2)
- MIA3 (MIA SH3 domain ER export factor 3)
- MIR140 (microRNA 140)
- MMP14 (matrix metallopeptidase 14)
- MMP2 (matrix metallopeptidase 2)
- MSX1 (msh homeobox 1)
- NEK1 (NIMA related kinase 1)
- NPR2 (natriuretic peptide receptor 2)
- NSUN2 (NOP2/Sun RNA methyltransferase 2)
- OPA3 (outer mitochondrial membrane lipid metabolism regulator OPA3)
- OSTM1 (osteoclastogenesis associated transmembrane protein 1)
- PAX6 (paired box 6)
- PBX1 (PBX homeobox 1)
- PDS5B (PDS5 cohesin associated factor B)
- PFAS (phosphoribosylformylglycinamidine synthase)
- PRDM16 (PR/SET domain 16)
- PRKRA (protein activator of interferon induced protein kinase EIF2AK2)
- PTH1R (parathyroid hormone 1 receptor)
- PTHLH (parathyroid hormone like hormone)
- PTK7 (protein tyrosine kinase 7 (inactive))
- RAI1 (retinoic acid induced 1)
- ROR2 (ROR family WNT receptor 2)
- RPL38 (ribosomal protein L38)
- RYK (receptor like tyrosine kinase)
- SATB2 (SATB homeobox 2)
- SFN (stratifin)
- SH3PXD2B (SH3 and PX domains 2B)
- SIRT1 (sirtuin 1)
- SLC25A21 (solute carrier family 25 member 21)
- SLC35D1 (solute carrier family 35 member D1)
- SMC3 (structural maintenance of chromosomes 3)
- TBC1D32 (TBC1 domain family member 32)
- TFAP2A (transcription factor AP-2 alpha)
- TNFRSF11A (TNF receptor superfamily member 11a)
- TRIP11 (thyroid hormone receptor interactor 11)
- TRPM6 (transient receptor potential cation channel subfamily M member 6)
- TUBB2B (tubulin beta 2B class IIb)
- VDR (vitamin D receptor)
- WNT5A (Wnt family member 5A)
- XYLT1 (xylosyltransferase 1)
- ZC3HC1 (zinc finger C3HC-type containing 1)
